Set: positive regulation of heat generation
Species: Homo sapiens
Database: Harmonizome dataset GO Biological Process Annotations
Description: Any process that activates or increases the rate or extent of heat generation. (Gene Ontology, GO_0031652)
Link: http://amigo.geneontology.org/amigo/term/GO:0031652
Set type: biological process
Association: gene-biological process associations from curated gene annotations
Measurement: association by literature curation

Genes (8):
- CNR1 (cannabinoid receptor 1)
- IL1B (interleukin 1 beta)
- TNF (tumor necrosis factor)
- PTGER3 (prostaglandin E receptor 3)
- TNFRSF11A (TNF receptor superfamily member 11a)
- TNFSF11 (TNF superfamily member 11)
- PTGS2 (prostaglandin-endoperoxide synthase 2)
- SLC27A1 (solute carrier family 27 member 1)
